Set: PMC6105627-PHY2-6-e13831-s001.xlsx-Supplementary Table 6-TNF Pathway Genes Up-Regulated By CytoMix
Species: Homo sapiens
Database: Enrichr library Rummagene signatures
Study: PMC6105627
Set type: gene sets mined from supplementary tables of open-access papers
Resource: https://rummagene.com/

Labelled up (80):
- ATF3 (activating transcription factor 3)
- BIRC3 (baculoviral IAP repeat containing 3)
- BTG1 (BTG anti-proliferation factor 1)
- CCL2 (C-C motif chemokine ligand 2)
- CCL20 (C-C motif chemokine ligand 20)
- CCL4 (C-C motif chemokine ligand 4)
- CCL4L1 (C-C motif chemokine ligand 4 like 1)
- CCL4L2 (C-C motif chemokine ligand 4 like 2)
- CCL5 (C-C motif chemokine ligand 5)
- CCNL1 (cyclin L1)
- CCRL2 (C-C motif chemokine receptor like 2)
- CD44 (CD44 molecule (IN blood group))
- CD83 (CD83 molecule)
- CFLAR (CASP8 and FADD like apoptosis regulator)
- CSF2 (colony stimulating factor 2)
- CXCL1 (C-X-C motif chemokine ligand 1)
- CXCL10 (C-X-C motif chemokine ligand 10)
- CXCL11 (C-X-C motif chemokine ligand 11)
- CXCL2 (C-X-C motif chemokine ligand 2)
- CXCL3 (C-X-C motif chemokine ligand 3)
- DENND5A (DENN domain containing 5A)
- DUSP5 (dual specificity phosphatase 5)
- EDN1 (endothelin 1)
- FOSL1 (FOS like 1, AP-1 transcription factor subunit)
- G0S2 (G0/G1 switch 2)
- GCH1 (GTP cyclohydrolase 1)
- GEM (GTP binding protein overexpressed in skeletal muscle)
- GFPT2 (glutamine--fructose-6-phosphate transaminase 2)
- IER5 (immediate early response 5)
- IFIH1 (interferon induced with helicase C domain 1)
- IFIT2 (interferon induced protein with tetratricopeptide repeats 2)
- IL15RA (interleukin 15 receptor subunit alpha)
- IL1A (interleukin 1 alpha)
- IL1B (interleukin 1 beta)
- IL23A (interleukin 23 subunit alpha)
- IL6 (interleukin 6)
- IL7R (interleukin 7 receptor)
- IRF1 (interferon regulatory factor 1)
- KLF6 (KLF transcription factor 6)
- KYNU (kynureninase)
- LIF (LIF interleukin 6 family cytokine)
- MAFF (MAF bZIP transcription factor F)
- MAP2K3 (mitogen-activated protein kinase kinase 3)
- MAP3K8 (mitogen-activated protein kinase kinase kinase 8)
- MARCKS (myristoylated alanine rich protein kinase C substrate)
- MSC (musculin)
- NFKBIA (NFKB inhibitor alpha)
- NFKBIE (NFKB inhibitor epsilon)
- NINJ1 (ninjurin 1)
- NR4A2 (nuclear receptor subfamily 4 group A member 2)
- PDE4B (phosphodiesterase 4B)
- PLAU (plasminogen activator, urokinase)
- PLAUR (plasminogen activator, urokinase receptor)
- PPP1R15A (protein phosphatase 1 regulatory subunit 15A)
- RELA (RELA proto-oncogene, NF-kB subunit)
- RHOB (ras homolog family member B)
- RIGI (RNA sensor RIG-I)
- RIPK2 (receptor interacting serine/threonine kinase 2)
- RNF19B (ring finger protein 19B)
- SLC2A6 (solute carrier family 2 member 6)
- SOCS3 (suppressor of cytokine signaling 3)
- SOD2 (superoxide dismutase 2)
- SPHK1 (sphingosine kinase 1)
- SPSB1 (splA/ryanodine receptor domain and SOCS box containing 1)
- SQSTM1 (sequestosome 1)
- STAT5A (signal transducer and activator of transcription 5A)
- TAP1 (transporter 1, ATP binding cassette subfamily B member)
- TGIF1 (TGFB induced factor homeobox 1)
- TNC (tenascin C)
- TNF (tumor necrosis factor)
- TNFAIP2 (TNF alpha induced protein 2)
- TNFAIP3 (TNF alpha induced protein 3)
- TNFAIP6 (TNF alpha induced protein 6)
- TNFAIP8 (TNF alpha induced protein 8)
- TNIP1 (TNFAIP3 interacting protein 1)
- TNIP2 (TNFAIP3 interacting protein 2)
- TRAF1 (TNF receptor associated factor 1)
- ZBTB10 (zinc finger and BTB domain containing 10)
- ZC3H12A (zinc finger CCCH-type containing 12A)
- ZFP36 (ZFP36 zinc finger CCCH-type)
